GO term: HUSH complex
Species: Xenopus laevis
Database: Gene Ontology annotations
Description: A protein complex that mediates transcriptional silencing of mobile genetic elements, such as retroviruses and transposable elements. In human, it is composed of TASOR, PPHLN1 and MPHOSPH8.
Identifier: GO:0140283
Parent terms: is a chromatin silencing complex
Aspect: cellular component
Evidence codes: ISS sequence or structural similarity

Genes annotated directly (1):
- tasor.S (transcription activation suppressor S homeolog): part of, ISS
